respiratory chain complex I
Homo sapiens, Harmonizome dataset GO Cellular Component Annotations 2023

Respiratory chain complex I is an enzyme of the respiratory chain. It consists of several polypeptide chains and is L-shaped, with a horizontal arm lying in the membrane and a vertical arm that projects into the matrix. The electrons of NADH enter the chain at this complex. (Gene Ontology, GO_0045271)

Link: http://amigo.geneontology.org/amigo/term/GO:0045271
Set type: cellular component
Association: gene-cellular component associations from curated gene annotations
Measurement: association by literature curation

Genes (42):
NDUFS3 NDUFA10 NDUFA5 NDUFV3 NDUFS5 NDUFA7 NDUFC2-KCTD14 NDUFB4 NDUFS1 NDUFV1 NDUFB10 COXFA4 NDUFA1 NDUFB2 NDUFB8 FOXRED1 NDUFA6 WDR93 NDUFS7 NDUFA13 NDUFB1 NDUFAF1 NDUFS2 NDUFB7 NDUFB3
NDUFS8 NDUFV2 NDUFA2 NDUFA3 NDUFB6 NDUFA9 NDUFB9 NDUFA8 NDUFA11 NDUFS4 NDUFC1 NDUFB5 NDUFS6 NDUFB11 NDUFA12 NDUFC2 NDUFAB1
